Disease: intrahepatic cholangiocarcinoma
Species: Rattus norvegicus
Database: Rat Genome Database disease ontology annotations
Description: A cholangiocarcinoma that arises from the intrahepatic bile duct epithelium in any site of the intrahepatic biliary tree.
Identifier: DOID:4928
Synonyms: intrahepatic bile duct carcinoma; peripheral cholangiocarcinoma
Parent terms: is a cholangiocarcinoma
Child terms with annotated genes: Klatskin's tumor (6)
Evidence codes: IAGP association of genotype and phenotype; IDA direct assay; ISO sequence orthology; ISS sequence or structural similarity

Genes annotated directly (30):
- Apc (APC regulator of WNT signaling pathway): ISO from ClinVar PMID:25741868
- Arid1a (AT-rich interaction domain 1A): disease progression, ISO PMID:27433094; ISO PMID:30849962 | exacerbates, ISO PMID:31665232
- Bap1 (BRCA1 associated deubiquitinase 1): disease progression, ISO PMID:27864835
- Becn1 (beclin 1): disease progression, ISO PMID:30849962
- Braf (B-Raf proto-oncogene, serine/threonine kinase): severity, IAGP PMID:24139215
- Fas (Fas cell surface death receptor): disease progression, ISO PMID:11003620
- Faslg (Fas ligand): severity, ISO PMID:11003620
- Foxp3 (forkhead box P3): IDA PMID:24291052
- Fut1 (fucosyltransferase 1): ISO PMID:34558839
- Fut2 (fucosyltransferase 2): ISO PMID:34558839
- Hsp90aa1 (heat shock protein 90 alpha family class A member 1): disease progression, ISO PMID:24796583
- Hsp90ab1 (heat shock protein 90 alpha family class B member 1): disease progression, ISO PMID:24796583
- Idh2 (isocitrate dehydrogenase (NADP(+)) 2): ISO PMID:32463951 | disease progression, ISO PMID:22824796
- Kdm5c (lysine demethylase 5C): exacerbates, ISO PMID:32714863
- Kras (KRAS proto-oncogene, GTPase): ISS from MouseDO | disease progression, ISO PMID:24139215
- Lcn2 (lipocalin 2): ISO PMID:24939880 | treatment, IDA PMID:24939880
- Lrp1b (LDL receptor related protein 1B): exacerbates, ISO PMID:33014052
- Magi1 (membrane associated guanylate kinase, WW and PDZ domain containing 1): disease progression, ISO PMID:30377796
- Mir152 (microRNA 152): ISO PMID:28921383
- Mir200b (microRNA 200b): ISO PMID:27685844
- Mir21 (microRNA 21): ISO PMID:27685844
- Mir221 (microRNA 221): severity, ISO PMID:27685844
- Pbrm1 (polybromo 1): ISO PMID:27864835 | disease progression, ISO PMID:30377796
- Pten (phosphatase and tensin homolog): disease progression, ISO PMID:24796583
- Rnf43 (ring finger protein 43): exacerbates, ISO PMID:26980022
- Runx1 (RUNX family transcription factor 1): ISO PMID:31015363
- S100b (S100 calcium binding protein B): disease progression, ISO PMID:30377796
- Smad4 (SMAD family member 4): ISO PMID:16917866 | disease progression, ISO PMID:23981608
- Tep1 (telomerase associated protein 1): ISO PMID:10498642
- Terc (telomerase RNA component): ISO PMID:10498642

Shown not to apply (1):
- Idh1 (isocitrate dehydrogenase (NADP(+)) 1): no association, ISO PMID:26245674

Further genes annotated to more specific terms (3):
Kmt2c Prex2 Gata6
